synaptic transmission, dopaminergic
Rattus norvegicus, Gene Ontology annotations

The vesicular release of dopamine. from a presynapse, across a chemical synapse, the subsequent activation of dopamine receptors at the postsynapse of a target cell (neuron, muscle, or secretory cell) and the effects of this activation on the postsynaptic membrane potential and ionic composition of the postsynaptic cytosol. This process encompasses both spontaneous and evoked release of neurotransmitter and all parts of synaptic vesicle exocytosis. Evoked transmission starts with the arrival of an action potential at the presynapse.

Identifier: GO:0001963
Synonyms: dopaminergic synaptic transmission
Parent terms: is a chemical synaptic transmission
Child terms with annotated genes: dopamine uptake involved in synaptic transmission (4)
Aspect: biological process
Evidence codes: IBA biological aspect of ancestor; IDA direct assay; IEA electronic annotation; IEP expression pattern; IMP mutant phenotype; ISO sequence orthology; ISS sequence or structural similarity

Genes annotated directly (10):
- Drd4 (dopamine receptor D4): involved in, IMP PMID:15476261
- Th (tyrosine hydroxylase): acts upstream of or within, ISO | involved in, IBA
- Rasd2 (RASD family, member 2): involved in, IEA; ISO
- Crhbp (corticotropin releasing hormone binding protein): involved in, IEP PMID:18478589; ISS; ISO
- Drd2 (dopamine receptor D2): involved in, IEA
- Crh (corticotropin releasing hormone): involved in, IDA PMID:12895416; ISO
- Drd3 (dopamine receptor D3): involved in, IEA
- Adora2a (adenosine A2a receptor): acts upstream of or within, ISO | involved in, IBA
- Drd5 (dopamine receptor D5): involved in, IEA
- Snca (synuclein alpha): acts upstream of or within, ISO | involved in, IBA

Genes annotated directly: acts upstream of or within, ISO (6):
- Comt (catechol-O-methyltransferase)
- Drd1 (dopamine receptor D1)
- Park7 (Parkinsonism associated deglycase)
- Aph1b (aph-1 homolog B, gamma secretase subunit)
- Cdk5 (cyclin-dependent kinase 5)
- Prkn (parkin RBR E3 ubiquitin protein ligase)

Further genes annotated to more specific terms (2):
- Slc6a2 (solute carrier family 6 member 2)
- Slc6a3 (solute carrier family 6 member 3)
